MP:0001648 abnormal apoptosis
Mus musculus, Enrichr library MGI Mammalian Phenotype 2017

Set type: genes associated with a phenotype

Genes (49):
- Blm (Bloom syndrome, RecQ like helicase)
- Gpx4 (glutathione peroxidase 4)
- Dnase2a (deoxyribonuclease II alpha)
- Syvn1 (synovial apoptosis inhibitor 1, synoviolin)
- Stil (Scl/Tal1 interrupting locus)
- Mlh1 (mutL homolog 1)
- Raf1 (Raf1 proto-oncogene, serine/threonine kinase)
- Cdkn2d (cyclin dependent kinase inhibitor 2D)
- Tfap2a (transcription factor AP-2, alpha)
- Casp2 (caspase 2)
- Casp9 (caspase 9)
- Cyp26b1 (cytochrome P450, family 26, subfamily b, polypeptide 1)
- Cstb (cystatin B)
- Zfp36l1 (zinc finger protein 36, C3H type-like 1)
- Jmjd6 (jumonji domain containing 6)
- Trp53 (transformation related protein 53)
- Adar (adenosine deaminase, RNA-specific)
- Morc1 (microrchidia 1)
- Sirt2 (sirtuin 2)
- Unc5b (unc-5 netrin receptor B)
- Smn1 (survival motor neuron 1)
- S100a4 (S100 calcium binding protein A4)
- Ehmt2 (euchromatic histone lysine N-methyltransferase 2)
- Bcl2l1 (BCL2-like 1)
- Lum (lumican)
- Fas (Fas cell surface death receptor)
- Smpd1 (sphingomyelin phosphodiesterase 1, acid lysosomal)
- Tiam1 (T cell lymphoma invasion and metastasis 1)
- E4f1 (E4F transcription factor 1)
- Braf (B-Raf proto-oncogene, serine/threonine kinase)
- Ccn1 (cellular communication network factor 1)
- Slc4a2 (solute carrier family 4 (anion exchanger), member 2)
- Cdkn2c (cyclin dependent kinase inhibitor 2C)
- Plk4 (polo like kinase 4)
- Timp3 (tissue inhibitor of metalloproteinase 3)
- Aven (apoptosis, caspase activation inhibitor)
- Bad (BCL2-associated agonist of cell death)
- P2rx7 (purinergic receptor P2X, ligand-gated ion channel, 7)
- Casp3 (caspase 3)
- Bcl6 (B cell leukemia/lymphoma 6)
- Birc5 (baculoviral IAP repeat-containing 5)
- Cycs (cytochrome c, somatic)
- Apaf1 (apoptotic peptidase activating factor 1)
- Ctsd (cathepsin D)
- Ctnnbip1 (catenin beta interacting protein 1)
- Dffa (DNA fragmentation factor, alpha subunit)
- Uaca (uveal autoantigen with coiled-coil domains and ankyrin repeats)
- Smyd1 (SET and MYND domain containing 1)
- Cenpa (centromere protein A)
